Organism: Homo sapiens
Source: Gene Ontology annotations
Aspect: biological process
Evidence codes: IEA electronic annotation

Genes annotated directly (1):
- BTK (Bruton tyrosine kinase): involved in, IEA

GO term: positive regulation of interleukin-17A production
Any process that activates or increases the frequency, rate or extent of interleukin-17A production.
Identifier: GO:0150153
Parent terms: is a positive regulation of interleukin-17 production; is a regulation of interleukin-17A production
Regulates: positively regulates interleukin-17A production
